Transcription factor: ZNF248 (zinc finger protein 248)
Species: Homo sapiens
Database: ChEA3 tissue library, circulatory
Content: genes co-expressed with the factor in samples of this tissue

Co-expressed genes (300):
SH3YL1, ZNF83, JMY, ZNF417, GOLGB1, ZNF615, ZFP14, BRD10, CEP162, MON2, ARHGEF6, ZNF470, FBXO25, ZNF33A, ZNF605, RALGAPA1, ZNF197, ZDHHC17, IGIP, ZNF148, CAPN7, GOLGA8N, PURA, VPS13B, SNX13,
FER, RUFY3, BCLAF3, ZNF283, ATXN1, PJA2, ZNF160, POLR1HASP, TTC14, CCSER2, TET1, FBXL4, GLS, SENP6, KIAA0232, MLH3, BLTP1, TRIM23, PBX1, ZNF528, SPEF2, CLK4, AKAP9, CLHC1, NAB1,
CHD9, VPS13A, DMXL1, ZNF441, ZNF280D, IFT80, CCDC144BP, CEP350, AHSA2P, SYNE1, PPP1R12A, DZIP3, KANSL1L, RP11-33B1.1, CREBZF, ZNF84, ZNF638, CPLANE1, TTC3, ZNF292, ZNF136, ZNF776, PLGLB1, OGA, RNPC3,
AC024560.3, LYST, MIA3, ZC3H11A, SHPRH, ZNF767P, ARID2, SBF2, CCDC14, NPHP3, CCDC186, PHF3, ZBTB41, SMARCA2, ZNF518A, GPRASP1, TRIM52, CCDC7, TUBE1, MBD5, ZNF225, ZNF514, OGT, ZNF519, KCTD18,
DENND1B, RABGAP1L, ARHGEF9, SSPN, ZBTB44, ZNF75D, ZNF44, OXR1, USP33, BEST1, AHI1, ZNF181, MTO1, KAT6B, TUT4, SREK1, ASH1L, CCDC146, ZNF37BP, DMTF1, PRDM5, KCNT2, MAGI2, BOD1L1, ZNF224,
VPS54, ZNF37A, DOP1A, NBEAL1, TRIM4, GABPB2, TTBK2, PPIP5K2, PPP2R2B, ZNF226, ARHGAP12, ZMYM2, ZNF471, ZSCAN30, GOLGA8B, ZNF25, MTURN, SCAF11, POLK, ZRANB1, RNASEL, HELZ, ZNF780B, BPTF, NSD3,
KMT2C, ZNF141, RBAK, ZNF546, IRAK1BP1, USP47, RBM39, ZMYM6, DBT, ANKAR, TAB3, DOK6, BAZ2B, ZC3H6, XRN1, ITGA1, LASP1NB, UBN2, GPATCH2L, ERBIN, PIAS1, RP11-1023L17.1, CAPS2, SOS1, TBCK,
WDR19, ZNF510, SETDB2, FBXL3, ANKRD26, CCDC171, NCOA2, ANKRD36, TASOR, SLC2A11, SMAD4, USP34, SESN1, RGPD6, WHAMMP3, BTAF1, OSBPL8, SPG11, RBL2, PPM1A, CYP4V2, NR1D2, EFCAB13, ZBTB37, SOS2,
NBPF1, ESCO1, ZNF233, DNAJB14, CCDC144A, PGBD2, ZNF555, ZNF559-ZNF177, ZNF644, CCDC122, ATRX, RP11-504P24.3, REV3L, KIAA2012, KRIT1, CREB1, NOTCH2NLA, CEP85L, ELF2, PCCA, C6orf163, ZNF91, AK9, ZNF808, MKLN1,
SLC13A4, UBE3A, SECISBP2, TBL1XR1, DYRK2, ZNF439, PTAR1, N4BP2L2, RABGAP1, SCAPER, TBC1D32, EFHC1, BRWD3, FRA10AC1, PEX1, ZNF429, ATF7IP, PUS7L, ACADSB, INTS6L, SECISBP2L, AGO3, CCNT2, ZNF347, CCDC66,
KLF12, SOX5, HYDIN, ZNF548, JAK2, ZNF606, MINDY2, MED13L, ZNF655, ZNF445, ALMS1, CFAP44, LNPEP, DDX17, ZNF700, GALR1, RBM5, SAMD8, CLN5, RSRP1, ZNF354C, ZNF577, MYO9A, S100PBP, GSTM2,
BBX, KIDINS220, CCDC90B, RNF217, ZNF670-ZNF695, TRIP11, ABCA8, AGGF1, SSBP2, ZNF841, LRIG2, SERINC1, SRSF11, ALG11, TET2, SLC25A36, TCTN1, CCDC148, ARHGAP15, RP11-12A20.7, BRWD1, USP15, TRPM7, PNISR, PCNX4
